# serine family amino acid biosynthetic process (GO:0009070)

Organism: Saccharomyces cerevisiae
Source: YeastEnrichr library GO Biological Process 2018
Set type: genes annotated to a Gene Ontology biological process

Genes (13):
CYS3, GLY1, HOM2, HOM3, HOM6, LPD1, MET17, SER1, SER2, SER3, SER33, SHM1, SRY1
